Organism: Bos taurus
Source: Gene Ontology annotations
Aspect: biological process
Evidence codes: IBA biological aspect of ancestor; IEA electronic annotation; ISS sequence or structural similarity

Genes annotated directly (4):
- C1QBP (complement C1q binding protein): involved in, IBA; IEA
- NSUN4 (NOP2/Sun RNA methyltransferase 4): involved in, ISS
- PNPT1 (polyribonucleotide nucleotidyltransferase 1): involved in, IEA
- SUPV3L1 (Suv3 like RNA helicase): involved in, IEA

Further genes annotated to more specific terms (2):
PDE12, REXO2

GO term: mitochondrial RNA catabolic process
The chemical reactions and pathways resulting in the breakdown of RNA transcribed from the mitochondrial genome and occurring in the mitochondrion.
Identifier: GO:0000957
Parent terms: is a mitochondrial RNA metabolic process; is a RNA catabolic process
Child terms with annotated genes: mitochondrial mRNA catabolic process (3); mitochondrial RNA surveillance (2)
